hsa-miR-548i
Homo sapiens, Harmonizome dataset TargetScan Predicted Conserved microRNA Targets

Link: http://www.targetscan.org/cgi-bin/targetscan/vert_70/targetscan.cgi?mirg=hsa-miR-548i
Set type: microRNA
Association: target gene-microRNA associations predicted using conserved miRNA seed sequences
Measurement: association by computational motif search

Genes (665):
U2AF2, ANKH, SDF4, NOTUM, WDR47, ARHGAP42, MAB21L2, LACTB2, ZDHHC20, HECA, NR3C2, NTF3, LRRC4B, DBI, CECR2, NFAT5, MOSPD1, BEND7, SETD2, OAZ1, CLIP4, NCOA5, GPR155, NFKB1, CCDC117,
PPARG, BTG2, CEP120, LEF1, ACTN4, UBE2A, RALA, ME1, SRI, UQCRB, EPHA3, TOLLIP, LRRTM3, CELF1, DDIT4, MAPK6, MIER1, POPDC1, TOR1AIP1, RPS6KA6, TLK2, HMGN2, CNIH1, ANKRD10, ADGRB3,
RAB1A, SON, BTC, SLC6A14, CCNT2, RETREG1, CHD9, CSNK1E, RHOT1, IGSF11, MMUT, SPTBN1, STYX, ACSL6, RHOBTB1, ARID2, ANAPC1, METAP1, MKLN1, FOXA1, C6orf89, MAST3, FCGR2B, TCEAL8, CCNA2,
PRRC1, FAM135A, BTG3, KLF15, LARP4, RALGPS1, ZNF654, CBX3, FAM114A1, PIGX, TMEM135, MKRN2, C8orf34, HTR4, GCC2, MAML1, TAF4, CCNB1, ATXN2, LRP1B, ACAP2, LMX1A, TMF1, TTC13, UBE4A,
TCF12, POLR2H, PIAS3, CDH17, MYCN, PRPF40A, PREX1, NAA15, FZD7, TCAF1, SH3BGRL, RRAGD, TUT7, IRS1, BCL2L2, PIAS1, SREK1, PARP8, ETF1, LYSMD4, SOX18, DLGAP2, RGPD4, PAIP2B, ATXN2L,
RGPD8, MECP2, ZBTB11, FAM193B, ZNF608, KLHL36, MIDEAS, PITX2, TXNDC15, MEIS2, GABPA, FLT1, ARMCX3, NRXN1, MRPS23, TXLNG, PRKCI, RESF1, RGS7BP, MBNL2, RMND5A, SPOCK3, ILF3, MAFB, SEC61A2,
NIPA2, LHX2, XPNPEP3, BAZ2B, LRIG1, AHSA2P, PXDN, CHTOP, ADK, ADARB1, ABHD2, ATXN7, SLC24A3, GRB10, U2SURP, CNR1, CDC42BPB, PROM1, OSBPL2, RIMS1, THSD7A, ASXL2, CCP110, ASCL1, HIVEP2,
FAXC, GNA13, EGR1, RYR3, TRPC1, NAV3, CAV1, ELOA, BMI1, COMMD3-BMI1, KHSRP, TCF24, NEGR1, RFC5, FAM133A, ADAMTS17, CAMSAP2, BOD1L1, LSAMP, SLC30A5, PIGW, GTF2E2, GNPTAB, SOX5, EP300,
SOX14, ARL6IP6, ZCCHC8, ZNF395, FLYWCH2, ZNF503, ZCCHC10, EEA1, MAGT1, REV3L, NEDD4L, KLF9, SESTD1, DIS3, TOMM20, SEMA3C, SFMBT2, IVNS1ABP, PPP1R2, TMEM255A, JAZF1, PAPOLG, TTC39C, PPP4R4, ZDHHC21,
PROSER1, DMC1, SRSF3, PPP1R27, SMCHD1, HNRNPDL, ANP32B, DVL3, DLG5, UBQLN2, CYP3A4, CHD5, NUDT21, GPD2, SPAG9, JARID2, PEX11B, KRIT1, RAB2A, PTPRG, ZFTA, FAM13B, MTF1, TIMM17A, ELL2,
TMED7, S1PR1, CLCA2, TOP2A, CRACD, FGF5, TNKS2, CACNA2D3, RASSF8, MATR3, FMNL2, BRD1, PRKAG2, KITLG, HMBOX1, DIP2B, TM9SF3, PLEKHA8, FOXG1, MBNL1, HOXB3, ZCCHC14, OSR1, MCC, NLK,
CPSF6, TRA2B, UGDH, CDIN1, SLC1A3, MKX, DSTN, PRNP, TADA1, BRD3, ARCN1, GK, SMAD1, NFYB, NEFM, SH2D1A, SAMTOR, PDCD6, YME1L1, MAML3, CEP350, PRDM1, IPMK, ADAMTS9, PPP5C,
SUPT7L, SERBP1, ZSWIM6, CD81, RAB6B, FLRT3, GRIP1, IL7, RGMB, HOXB8, ANGEL2, DOCK2, PLPP5, ADAMTS1, TFAP2A, RIC1, CHURC1, OTUD6B, LRP2, NOVA1, RHOBTB3, STAT3, SECISBP2L, ZFYVE26, HYCC1,
SMOC2, IGSF3, ZC3H6, CNTLN, CLEC4D, CADM1, MAPRE1, RAB11A, REEP5, LRRC8D, LY75, SERINC5, FAT4, MPRIP, ZIC1, INTS6, SEL1L3, PCLO, PKD2, UBE2K, VDR, FLVCR2, CISD2, PPM1L, GSE1,
LCP1, CCNG2, GLYATL3, IL11, PTGFRN, LRRC56, PSMG1, MEX3D, UBE2D2, N4BP2, CDS1, NOL4, DDX5, PPP3R1, DUSP7, RPGRIP1L, CTCFL, PRELID3B, ATAD2, C6orf120, RHOQ, METTL8, KCNJ3, TNS1, CELF5,
TNFRSF19, PPHLN1, SP3, AUTS2, BAX, CSNK1D, MATN1, FZD3, SLC7A8, ZBTB44, MBLAC2, KLHDC10, CEP19, CAB39, ATG13, STT3A, PGCKA1, BTF3L4, HLTF, TIFAB, FAM76B, BCL2L13, VPS26A, KCMF1, EIF4H,
USP25, WASF2, RAB7A, TMX3, IPO11, MGAT4B, PLCXD3, BICRAL, PRKAA1, ZFPM2, INSM1, DCUN1D3, SERTAD4, PEX3, RAI14, NUP50, CTDSPL2, ACSL3, GATAD1, NAP1L1, ZMIZ1, IGF2BP3, OSBPL11, PLAT, ETV1,
IRF1, ZEB2, CCDC89, SIPA1L2, PHTF2, BRWD1, CCNY, EPDR1, TNRC6C, CDK6, NACC2, CLCN5, CELF3, TBC1D12, SIX4, GAS7, ANAPC16, MBD2, TAOK3, KAT6A, HNRNPA2B1, NOTCH2, ZNF148, NDC1, C9orf40,
ZNF200, XIAP, HDAC4, SIK1, SCN1A, HEATR1, SOX11, MAP2K4, SPCS2, DLG3, KCNG3, ALS2, FIGN, CRPPA, PPP2CA, GJC1, MTPN, ZNF322, RFXAP, PDE4D, ARHGEF3, DIAPH2, PPARGC1B, ENPEP, YIPF5,
ZFR, WIPF1, ACVR2A, PTP4A1, EXOC5, SELENOT, PPP2R5E, MTDH, OTX2, HOMER1, FLRT2, STX7, MTMR6, ANKIB1, MIMS1, BLOC1S2, THRAP3, TFDP2, MYO10, KDM5A, CAPN7, ANKRD17, NHLH2, SLC7A11, EIF2S2,
CD274, DPH6, GOLGA3, PHF21A, RIC8B, GULP1, KLF3, PAXBP1, LIMS1, C2CD2, ZFAND5, IPO5, CD44, CUX1, IKZF1, PHLDA1, CLCN4, L3MBTL4, TMCC3, ARHGAP26, C4orf46, HNRNPA3, CREBZF, MAST4, SCD5,
TENM1, ZFHX3, STAG2, DUSP9, TRAK2, BCLAF3, TGFB2, BCL9, KPNA4, KCNQ5, TMTC1, ZNF518B, SHISA2, PTCH1, FRS2, G6PC1, PTCD3, PRDM10, ALG9, INTS2, DOT1L, CSNK1G1, BRWD3, GNAI3, ONECUT2,
SCN3A, ZMYND11, ARHGEF6, TRAM2, ANKRD22, MIER3, KCNN3, KMT2C, TNKS, USP46, SETD1B, LPP, SRCIN1, PTPRJ, MTCL2, ATP6V0A2, SLC25A30, SYNCRIP, MAFG, RSBN1, PHIP, ELAVL1, FBXO32, TSHZ2, GOPC,
SLC31A1, ZBTB21, LPIN1, RAB8B, CHD7, MAF, ZBTB34, PBX2, ATXN7L1, SLC23A2, MYT1L, ULK2, DSC3, DYNC1LI2, IKZF2, SLC5A3, MTPAP, UBASH3B, FRMPD4, FAM53B, NCOA1, E2F3, PARM1, SYT4, ITIH5,
GATAD2B, TNRC6B, TOR1AIP2, PCGF3, MYO5A, GDNF, DENND1B, MTMR3, MGAT4A, FAM168B, IL6ST, RUNX1T1, HBEGF, VAPA, CACUL1, GPCPD1, QKI, DCTN5, SREK1IP1, MCTP2, FNDC3B, C11orf87, ING5, ZBTB39, MAP4K4,
DCUN1D5, PCNX1, CPLX2, CCDC50, TNPO1, ABCA5, THRB, DDHD1, SMAD4, KPNA1, NUS1, STRN, DOCK3, IGF1, ACVR2B, CCDC71L, BCL11B, ZNF831, TCF4, DCP1A, PURB, SHANK2, RORA, HS2ST1, DNAJC3,
PDE5A, AP1S3, GLIPR1, TEAD1, KLHL3, LIFR, CAPRIN1, USP37, C1orf21, LCOR, ARK2N, PRTG, MED1, MED12L, NFIA
